Therapeutic Target Database, clinical trial target

Drugs by highest clinical status
Phase 2/3: Unesbulin

Function: PcG PRC1 complex acts via chromatin remodeling and modification of histones; it mediates monoubiquitination of histone H2A 'Lys-119', rendering chromatin heritably changed in its expressibility. The complex composed of RNF2, UB2D3 and BMI1 binds nucleosomes, and has activity only with nucleosomal histone H2A. In the PRC1-like complex, regulates the E3 ubiquitin-protein ligase activity of RNF2/RING2. Component of a Polycomb group (PcG) multiprotein PRC1-like complex, a complex class required to maintain the transcriptionally repressive state of many genes, including Hox genes, throughout development.
Class: Zinc-finger
Synonyms: RNF51; RING finger protein 51; Polycomb group RING finger protein 4; PCGF4
Gene: BMI1
Target: Polycomb complex protein BMI-1 (BMI1)
